# structural molecule activity

Organism: Gallus gallus
Source: Gene Ontology annotations
Aspect: molecular function
Further genes annotated only to more specific terms: 523
Evidence codes: IBA biological aspect of ancestor; IDA direct assay; IEA electronic annotation

The action of a molecule that contributes to the structural integrity of a complex.

Genes annotated directly (2):
- ARC (activity regulated cytoskeleton associated protein): enables, IBA; IEA
- BVES (blood vessel epicardial substance): enables, IDA PMID:16188940; IBA; IEA

Genes annotated directly: enables, IEA (106):
CLTA CLDN19 KRT6A CTNNA2 A0A8V0Y0H8 A0A8V0ZUU8 COPG2 EPB41L3 B2M VCL A0A8V0YYA8 KRT40 KRT7 KRT23 LOC100858925 LOC121107692 SEH1L CLDN18 CRYAB OC90 SNTG2 BFSP2 KRT222 OLFM4 CLTB
LMNB1 A0A8V0YZ16 CLTCL1 A0A8V0YC15 CTNNA1 KRT24 TGM3 CLDN16 A0A8V1AHA2 KRT17 CLDN1 CLDN11 KRT75L4 CLDN34 NDUFAB1 KRT14 A0A8V0XAC0 LOC112529929 VIM A0A8V0ZXA3 OTOG LMNB2 EPB41L2 CLDN2 LMNAL
LAD1 GFAP FGB ATP5D COPG1 KRT18 KRT9 COPB1 CLDN25 NES LOC107055419 IFFO2 LOC427973 CLDN10 KRT75 CLDN9 CLDN20 SNTB2 A0A8V1A8U0 LOC431300 CLDN23 CROCC LOC100857659 IFFO1 KRT3
SYNM KRT75L2 CDC50A KRT8 A0A8V0ZNK1 EPB41L1 EPB41 NEFM KRT80 KRT75L1 CLDN3 KRT10 CLTC NEFL COPE NEFH SEC13 KRT13 COPB2 LOC771995 SNTA1 LOC768978 A0A8V0ZYG9 KRT5 PRPH
HMOX1 SNTG1 COPA SNTB1 CLDN5 FGG

Genes annotated directly: enables, IBA (14):
DSP DST EVPL GPS1 LOC121109863 LYRM4 MACF1 POPDC2 PPL PSMD11 PSMD13 PSMD6 SEC31A SEC31B

Identifier: GO:0005198
Parent terms: is a molecular_function
Child terms with annotated genes: structural constituent of ribosome (165); structural constituent of cytoskeleton (162); extracellular matrix structural constituent (76); structural constituent of eye lens (17); structural constituent of bone (1); structural constituent of muscle (25); structural constituent of nuclear pore (20); structural constituent of myelin sheath (7); structural constituent of skin epidermis (27); structural constituent of chromatin (39); structural molecule activity conferring elasticity (2); structural constituent of synapse (20); protein complex scaffold activity (15); structural constituent of proteasome (6); structural constituent of nuclear lamina (2)
